Organism: Rattus norvegicus
Source: Reactome, Enrichment Map gene sets
Note: members projected from human orthologs

Genes (8):
Cltb, Dnm1, Ap2m1, Dnm2, Cltc, Gja1, Clta, Dab2

Pathway: Formation of annular gap junctions
Identifier: R-RNO-196025.1
